Organism: Homo sapiens
Source: Enrichr library Rummagene kinases
Set type: gene sets mined from supplementary tables of open-access papers
Resource: https://rummagene.com/

Genes (199):
AHCY, ALB, ALDOA, ALOX12B, ANXA2, ANXA2P2, ANXA6, APRT, ARG1, ARHGDIA, ATP5F1A, ATP5F1B, BID, BLMH, BOLA2, BOLA2B, CALM1, CALR, CANX, CASP14, CAT, CCT2, CCT4, CCT7, CCT8,
CFL1, CORO1A, CSTA, DDX5, DRC2, DSC1, DSG1, DSP, EEF1A1, EEF1A1P5, EEF1D, EEF1G, EEF2, EIF4A1, EIF4H, ENO1, FAU, FKBP1A, FKBP1C, FLG2, GAPDH, GDI2, GPI, GSTP1, H1-5,
HNRNPA2B1, HNRNPC, HNRNPCL1, HNRNPCL2, HNRNPCL4, HNRNPD, HNRNPK, HSP90AA1, HSP90AA4P, HSP90AB1, HSP90AB3P, HSP90B1, HSP90B2P, HSPA5, HSPA8, HSPA9, HSPD1, HSPE1, JUP, KPRP, KRT1, KRT10, KRT14, KRT16, KRT18,
KRT2, KRT5, KRT6A, KRT6B, KRT6C, KRT77, KRT78, KRT9, LCP1, LDHA, LDHB, LEPR, LGALS7, LGALS7B, LYZ, MBL2, MDH1, MDH2, MSN, MYH9, NACA, NASP, NME1, NPM1, NUCLEOLIN,
PA2G4, PCNA, PDIA3, PDIA4, PDIA6, PDLIM1, PEBP1, PFN1, PGK1, PHB1, PIP, PKM, PKP1, PPIA, PPIB, PRDX1, PRSS1, PRSS2, PRSS3, PRSS3P2, PSMA3, PSMA5, PSMA6, PSME1, PTPRC,
RACK1, RAN, RPL11, RPL12, RPL13, RPL14, RPL17, RPL18, RPL22, RPL23, RPL23A, RPL24, RPL27A, RPL3, RPL35A, RPL38, RPL4, RPL6, RPL7A, RPL8, RPLP2, RPS10, RPS14, RPS16, RPS18,
RPS2, RPS20, RPS21, RPS23, RPS24, RPS25, RPS28, RPS3, RPS3A, RPS4X, RPS5, RPS6, RPS7, RPS8, RPS9, RPSA, RPSA2, S100A7, S100A7A, S100A7P3, S100A9, SERPINB12, SERPINC1, SET, SETSIP,
SKP1, SLC25A5, SND1, SNRPD3, SRSF3, STIP1, STMN1, TBCA, TFRC, TGM3, TKT, TPI1, TPM3, TUBB, TUBB4B, TUFM, TXN, UGP2, VDAC1, XRCC6, YWHAE, YWHAG, YWHAQ, YWHAZ

Gene set: PMC8748772-41467 2021 27778 MOESM5 ESM.xlsx-iProChip MEC1-1 Cell DIA-Unnamed 15 ATR
Study: PMC8748772
